GO term: positive regulation of cilium movement
Species: Rattus norvegicus
Database: Gene Ontology annotations
Description: Any process that increases the rate, frequency, or extent of cilium movement, the directed, self-propelled movement of a cilium.
Identifier: GO:0003353
Synonyms: positive regulation of microtubule-based flagellum movement
Parent terms: is a regulation of cilium movement; is a positive regulation of cellular process
Regulates: positively regulates cilium movement
Child terms with annotated genes: positive regulation of flagellated sperm motility (16)
Aspect: biological process
Evidence codes: ISO sequence orthology

Genes annotated directly (1):
- Ttll6 (tubulin tyrosine ligase like 6): acts upstream of or within, ISO

Further genes annotated to more specific terms (16):
- Adam7 (ADAM metallopeptidase domain 7)
- Ccr6 (C-C motif chemokine receptor 6)
- Cfap69 (cilia and flagella associated protein 69)
- Defb1 (defensin beta 1)
- Iqcf1 (IQ motif containing F1)
- Irgc (immunity related GTPase cinema)
- Or4m1 (olfactory receptor family 4 subfamily M member 1)
- Prdm14 (PR/SET domain 14)
- Rnase10 (ribonuclease A family member 10)
- Rnase9 (ribonuclease A family member 9)
- Tac1 (tachykinin, precursor 1)
- Tac3 (tachykinin precursor 3)
- Tac4 (tachykinin precursor 4)
- Tacr1 (tachykinin receptor 1)
- Tacr2 (tachykinin receptor 2)
- Tacr3 (tachykinin receptor 3)
